Organism: Homo sapiens
Source: Harmonizome dataset DISEASES Text-mining Gene-Disease Association Evidence Scores
Set type: disease
Association: gene-disease associations from automated text-mining of biomedical literature
Measurement: association by text-mining

Genes (1688):
EGFR, ALK, NRAS, KRAS, HRAS, EML4, TP53, ERCC1, NKX2-1, SMUG1, AKT1, ENO2, GRP, ATP2C1, ERBB2, PCSK9, RRM1, ROS1, CDH1, NAPSA, BIRC5, MET, CASP3, SYP, CIMIP1,
VEGFA, CDKN2A, TYMS, CHGA, BAX, KRT19, MMP9, RASSF1, CCND1, MMP2, PTEN, COL18A1, MTOR, KIF5B, B4GALT5, PIK3CA, KRT7, IGF1R, VEGFC, PTGS2, XRCC1, APP, FHIT, ERBB3, TOP1,
NCAM1, KDR, STAT3, STK11, ANXA5, ERCC2, CASP8, PCNA, RET, SRC, HIF1A, CASP9, MYCL, CD44, KRT20, ABCC3, PDPN, PARP1, FLT1, XAGE1B, FGF2, MUC1, KRT5, TNFSF10, TERT,
MAGEA3, BCL2L1, CDKN1A, JUN, GSTP1, BCL2, SLC2A1, HSP90AA1, SLC5A7, MIR21, PROM1, PLAU, ABCB1, H2AX, FGFR1, ABCG2, DPYSL5, CCNB1, CDH2, CD34, DUS2, RARB, ERBB4, HDAC9, CYP1A1,
IL2, FN1, AREG, MVP, BCL2L11, TGFB1, MDM2, ZEB1, CD4, AXL, XRCC3, BRCA1, XIAP, HNRNPA2B1, HDGF, SOX2, DDR2, S100A2, CDK4, MC1R, CLPTM1L, CD6, HBA1, NQO1, SPP1,
HBA2, SKP2, TNFRSF10B, ZHX2, CDH13, TYMP, SST, ASCL1, CADM1, TIMP2, JPT1, NMB, IGF1, CSF2, DAP, DHFR, ATM, CHRNA4, MAP2K1, RAD51, EIF2AK3, MMP7, NMBR, DAPK1, RB1,
GSTA2, IGFBP3, RALBP1, GSTA3, POMC, SAT1, DCK, ALB, GSTA4, FASLG, CA9, CDK2, MAPK3, GLE1, RPS6KB1, GSTA1, TNF, TIMP1, AVP, PARD6A, TYRO3, PTGER4, CXCL8, NOTCH1, GART,
OGG1, ESR1, GSTM1, TAP1, RCVRN, SCGB1A1, DNMT3B, ALDH1A1, CAV1, PTHLH, NDUFC2, ESR2, DPYD, SRSF1, RAC3, KEAP1, RAC1, B3GAT1, EPHA2, CTNND1, CDAN1, NFE2L2, CDKN1B, CDX2, CNN1,
MYC, EPHB6, VEGFD, DCXR, MTA1, CDK1, SEMA3B, PPARG, IL6, ANXA1, ADAM28, CSF3, ERCC5, FOS, ENO1, PXN, EPCAM, ALPG, ALPP, ALPL, FOXP3, SLC7A5, CALB2, NTS, RUNX3,
DNTT, ITGA11, CTNNB1, WNT7A, ANKRD11, CT83, DHDH, NR2C2AP, KRT8, TWIST1, MIR145, TAGLN, KRT18, RRM2, HLA-B, PDYN, CALCA, CD74, SOX1, CTSB, CTLA4, RECK, PDGFRA, PRDX1, FGFR2,
IGHV3-30, PRKDC, TMEM88, NANOG, DYNLRB1, AKR1B10, RALA, GAPDH, IFNA17, MGMT, SLC35F2, BMI1, EIF3A, TNS1, RHAG, FLT4, CD82, SFN, CDC25C, CHEK1, RASSF5, SLC34A2, MAGEA1, SFTPC, PRR13,
FOLR1, EPHB4, DNMT1, TXNL1, BECN1, DIABLO, CHRNA3, BRS3, PPP1R13B, PDGFRB, ICAM1, F2, MLH1, HLA-A, EIF4E, LCK, BIRC7, EZH2, MCM7, HSPA4, PCSK7, GRPR, WIF1, BIRC2, PLG,
MIR17, PGF, ASB8, MMP10, IFNA21, MKI67, S100A4, ITGA3, ABCC10, PPP1R13L, LGALS7, HPSE, NPRL2, PTN, MCRIP2, CDA, TGFBR2, SOD2, MIRLET7C, AKT2, TP63, SFRP1, UMPS, AHR, CEACAM6,
CSTA, NPS, KLF6, PPP1CB, ID1, PLK1, IFNA1, ARMC8, HNRNPC, MMP12, CCDC6, MIR210, ACTB, ARHGDIA, SLC29A1, ELAVL2, CIP2A, ERCC4, H3-7, TTC12, MX1, XPA, CD86, MAGEA4, EGR1,
XPC, CCR7, THBS1, MUC4, H3-3B, H3-3A, BRMS1, BRMS1L, FOXM1, FZD9, HNRNPDL, LAYN, EZR, CDC25A, TLR9, FGF9, LGALS1, GALNT14, SSR1, AIFM1, APAF1, CRMP1, STMN3, CXCL12, NUF2,
RASSF8, SFTPB, SCGB3A1, LOX, SMARCA4, MAPK8, EFNA1, CRYZ, XRCC5, TNFRSF1A, ASPH, AURKB, PPP4C, EIF4EBP1, DUSP6, MMP11, DLEC1, CCNB2, TRAF3, RBM5, CCNY, ACTG1, ECT2, CD68, HDAC1,
CXCR2, SMAD3, WT1, TNFRSF10A, PEBP1, FOSL1, ZMYND10, TMEM11, NEMF, DESI2, CASP7, DLC1, CDC25B, SYT1, EREG, MSLN, PTPA, CAT, CHRNA5, DNAH8, HYKK, FSCN1, CBLL2, TK1, FUT4,
CD276, BCAR1, TBX1, DNAI7, NFKBIA, MCM2, CHFR, CYP1B1, VIP, PIGF, DLL4, SSTR2, PDGFB, DKK3, APEX1, SIX3, CD80, KLK13, ITGB1, CXCL5, DPYSL3, MAGEC1, ZNF16, ALDH3A1, HMGB3,
AURKA, BIRC3, PEBP4, NHSL3, SHISA3, AREL1, ELMO3, DVL1, INTS14, NDRG1, FASN, MMP14, RELA, MMP1, XRCC6, HOXA5, RAD9A, IL32, GATA5, UIMC1, MIR31, GSN, OXA1L, HGF, OCIAD2,
MTAP, CDK6, DSC2, HYAL3, S100P, H4C3, H4C2, H4C1, H4C6, H4C5, H4C4, H4C12, H4C11, H4C9, H4C8, NEURL1B, SLC71A2, PIEZO2, SBNO1, ATXN7L2, H4C15, TIFA, KHDC4, CYP2A13, H4C14,
ODC1, H4C13, H4C16, STMN1, IL1A, MYCLP1, ARHGAP1, MAGEB2, PPP2CB, SSRP1, TOP2A, PDZD4, DSC3, SMAD2, KCNAB2, RAB5A, PGR, CD24, KLK11, SLC28A1, AMPH, GSTM4, ING4, STK26, SERPINB1,
RALB, IGFBP2, FSCN3, IL24, SDC1, TBC1D10A, ITPRIPL2, FRMD8, TSPO, ADK, DKK1, MED19, E2F1, RPS6, CEACAM5, MSH2, SCUBE3, TRPC7, CTAG2, GHRH, CSF1R, TUSC2, ACLY, JAK2, LGALS8,
HSPB1, ILK, ABCC1, GABARAP, ZNF135, EPOR, CREB1, IDO1, BABAM2, DDC, NEK2, CCND3, GPX5, ANGPT1, GPX1, PLCH1, CDCP1, METTL6, TUBA1A, PLA2G4A, PRKCI, GATA6, DDIT3, FGF19, EIF4A2,
FSCN2, CDK20, DDR1, PTGES, GGH, NCOA1, ATG5, YBX1, MAP2K3, PAOX, NEDD9, SPRY1, TBXAS1, KLK10, SOCS3, VASH1, SLC31A1, JUP, MTHFR, FGF1, TPX2, ZEB2, LYPD3, KDM2A, SEMA4B,
MIR186, ANXA2, HTATIP2, AHRR, ZBTB3, TAPBP, CDH6, C16orf89, SAXO1, IL1B, RAPGEF5, PALM2AKAP2, SMARCA2, SEZ6L, CTDSPL, WNT1, CEACAM1, GADD45A, THY1, STK3, MRM2, PPP2R2A, TXN, NME2, RBL2,
MCM6, LIMK1, ANXA3, CRP, B2M, TIMP3, PPP2R5B, SLC10A1, CRKL, GPX4, ACSL1, EPHA7, ALDH1A3, MAP2K4, MPZL2, MIR93, PKP1, GIMAP4, ZBTB7A, PPP5C, TPPP, CCNA2, HMGB1, NES, AVPR1B,
ITGAM, USF3, AXIN1, PPM1D, CBL, TPPP3, NKD1, NNAT, OPCML, CDC42, MIF, CSRNP1, MAP1LC3A, IL10, EPB41, ITGA5, PTPN11, ADGRB3, BHLHE40, DEPDC1B, TPBG, IFNA2, KIR3DL1, MACF1, MCL1,
CCL21, F3, HNF4A, THRB, EIF5A2, HSPA2, GAST, C21orf58, KGD4, CTSL, IFITM1, FPGS, PPP6C, KRT14, PCCA, CTSD, BRAF, GLI1, CRK, MIR100, DUSP3, SULF2, AFP, TMED4, CA5BP1,
ABCC2, PPIA, TMPRSS4, TM4SF1, ANGPT2, XPO5, GADD45G, LGALS3, INSR, PPP1CA, XRCC2, CDH5, BMP2, PBX2, DCTD, MIR212, POU5F1, FAM156A, CMTM7, NSUN3, MMP26, PEA15, RASA1, GPRC5A, CSMD3,
CCNE1, PPP3CC, WDCP, ESYT1, PRKN, MSANTD3, ZDHHC11, HOXA11, TGFBR3, SDC2, REEP5, FBXW5, POU5F1B, SP1, NUDT5, PPP3CB, HMGA1, KCNH5, HYAL2, HMOX1, GINS2, CXCR4, MAGEA10, PPP1CC, RIOK1,
AKT3, SPACA9, TRIM69, SPC25, RBMXL1, TFG, NOTCH4, H2BC6, H2BC8, H2BC10, TRIM29, C4BPA, PGK1, NME4, EIF4A1, HOXA9, IL22RA1, TIE1, NME3, NTM, MACC1, TXNDC12, HSP90B1, PPP3CA, MAGEB1,
EIF5A, DDT, TSPAN14, HIP1, PPEF1, CMSS1, XXYLT1, GORASP1, TNC, MIR221, DACH1, SCN10A, LIN28B, RNF149, ANG, ELAVL3, SPSB3, LYZ, PPP2CA, F8, FEN1, MIR98, USP7, TDG, KISS1,
FTL, FADD, FTH1, CLDN1, CD83, CAPN8, MIR222, CSNK1A1, HLA-C, KLRK1, TFAP2A, MMP8, HPGD, ESM1, EIF4B, USP8, NTRK2, C8orf34, HPCAL4, GINS3, CHRNB4, ABHD11, DCT, SMAD4, CFL1,
EIF4E2, BAG1, ARHGAP5, SOX4, SELE, FUT6, KIF15, EDRF1, SFRP2, PRKCA, GATA2, ITGB4, AGR2, MLX, CRTAM, MCRS1, BSG, KRT15, IL2RA, CLPTM1, SNAI1, DDIAS, ALCAM, RBMX, RUSC2,
CEP72, SYCE2, ACKR5, FEV, SLC2A13, POLR2A, PSG9, CD9, LGALS3BP, DDX39A, THBD, STX8, TCF21, HMMR, RTN4R, PRAME, RARS1, MST1, MCM4, CFH, JUNB, SERPINE1, MAP2, PTPRD, PARP3,
SPC24, GPC5, CSNK2A2, ALDOA, PPARD, POLR2J, GAS6, TJP1, RGS11, CCL2, MYH2, WWOX, UBE2F, HOXD9, EPHB1, MIRLET7A3, CASP6, CD27, LY6K, TBPL1, SNX1, TAC1, PIDD1, PLAAT4, TENM1,
ZBTB33, TRAT1, EBAG9, CXCL14, PRC1, TMEM45B, CD151, AGER, PDXK, EPHA3, BRIX1, FDX1, FRZB, JPH4, SMARCC2, ROCK1, KCNMB3, CDH8, ADAMTS8, GJA1, CALM3, ADAM8, GMNN, CALM2, CCNH,
PRDM14, CFAP100, ITGA2, ARHGEF18, EPHX1, TRO, CCND2, IMP3, ACTL8, RNF111, LIG4, KLK14, RHOB, CALM1, PIK3C2B, DVL3, CIITA, SNPH, TKTL1, MAP4, KCNH4, ERGIC3, RPP40, MED1, AKR1C3,
ARID2, KIAA1217, ANKRD49, SIRT1, MYL6, TFPI2, HMGA2, CDKN2B, HP, RAD17, TSC2, FTSJ3, THSD7B, MMP15, KIFC1, OPRM1, EPHA1, VEGFB, SERPINB2, DES, POLK, MGP, CEP43, SMYD3, TGFB3,
RAP1A, ADGRF1, CYGB, HPR, MAPK14, FGF12, ZNF124, EAF2, MIR192, ARHGEF5, ID3, CALR, CLDN18, SOX21, MDK, PTPRC, CDC27, CYP2E1, TACC3, MIR183, PLEKHN1, PAX8, WWTR1, PRMT5, SELP,
SFTPD, MAP4K1, GIMAP8, HDC, PYGM, IREB2, EPO, SRY, TERF1, PJA2, LMO3, GSTT4, PSMA5, ESRP2, GSTT1, CXCL10, NLE1, ALDH1B1, CFAP45, NOCT, CDH3, TBL1XR1, ACP3, IL4, G3BP1,
CXCR1, PCSK4, MUC5B, ELAVL1, NOTCH3, LCN1, MMP3, IL7, MMUT, NEUROD1, TIMMDC1, LETM2, PRF1, STAT1, MT3, DST, ELAVL4, CASP2, UACA, EYA2, CST3, TGFB2, PMPCB, GPC3, PF4V1,
EPHB3, EFNB2, GOSR1, TMOD4, TF, IGF2, EEF1A2, CFLAR, SNRPB, VDAC1, CLEC10A, TMEFF2, GSTM2, ING2, PSMA1, FGF10, XRCC4, CHST15, TPI1, DNAJA3, EHD1, GLI2, UBE2C, EPB41L3, MARK2,
TCF4, REL, PPP2R5A, NDC80, SPARC, EN1, PIP, EGLN3, CYP2A6, INHBB, FAXDC2, TMEM176A, ADAM17, ROBO1, MEOX2, TUBD1, TNIK, POU3F2, MIR27B, ANKS1A, MIR10B, FRAT1, ZNF311, RASEF, SLIT2,
PKP3, SACK1A, ACOT8, PSMA4, ZMIZ2, SSX4, CXCL1, SSX4B, CTSS, ZFX, S100A6, PNMA2, IL3, BAG6, ETS2, COA8, ACTN4, PCDHGA12, NRP1, MIR107, MYO7B, IQSEC1, H2BC7, H2BC4, CAD,
KIF11, HPGDS, CDV3, NT5E, PTK2B, FGFR4, GSK3B, MTA3, KCNH8, COPS5, WNT2, CXCR3, HBE1, SEMG2, GON4L, HOXB2, RASSF3, UGT1A6, TUBB, GJA4, RNASEH2A, JAK1, EEF2, ANLN, FER,
PKN1, FOXA1, ABL1, TGFBRAP1, ARHGAP10, SCRN3, PRP4K, SPEG, SDF4, ELOA3P, DECR1, ABHD14A, WEE1, TRIT1, LAPTM4B, CMBL, PIK3CG, GLB1, TBX2, EGLN2, SAMD14, LPCAT1, HOXA1, MIR10A, MPIG6B,
GGT1, SEMA3F, API5, PCBP4, IL18, RELCH, TGM2, LATS2, TMEM100, CD5L, BAG4, HPRT1, PRDM11, PRKAA2, TM4SF4, VSIG4, TLK1, ASAP3, UGCG, MIR146A, CST4, SLC3A2, MDM4, CDC6, APCS,
OVCA2, USF2, ACRBP, TRA2B, BMP4, SRI, CERS2, BRD9, CCNA1, RIC1, ATF3, NUS1, ADGRF5, TRPC3, WFDC2, SHH, PTPN13, SEBOX, ENDOG, ADAM9, FDFT1, PPIG, TRIM24, MPP3, WNT5A,
NCOA4, EDN1, NMU, LYVE1, ITGB5, CDCA5, MYL6B, SEC14L3, CMTM3, LPP, KMT5A, CXCL9, STK32B, ZNF224, MINDY3, USP22, TNFAIP8, MTMR11, UFL1, PYGB, CBX2, TXNRD1, SOX18, SPNS2, KAT5,
VCAM1, HNRNPK, PYGL, ATG7, IFNG, VWF, PIAS3, KHDRBS2, IRS1, UPK3A, TTF1, COTL1, APOLD1, ENTPD8, ENTPD3, GPAT3, VIL1, IL2RG, PSMD4, MIB1, EPB41L2, GNB1L, DENND2D, RPS11, UCKL1,
FGFR3, UCK1, BEST2, PAX9, GJC1, EPB41L1, OAT, CCAR2, UCK2, PPCS, VGF, ARHGEF1, PLAUR, ENTPD1, MEN1, TIAM1, AR, CLEC3A, MFSD2A, CBX3, ZNF746, CLEC2B, ZNF79, GRAMD4, SGK2,
SYCE1, CHCHD7, RNF20, KDM8, PTBP3, SMARCC1, PTRH2, TLE1, NOP58, ARPC5, BTBD2, KRT10, PRPF40B, CLDN10, TLE5, MED12L, PGM1, DOK3, MYEF2, CRHR2, TFDP1, RBM10, NAE1, GPR162, MAPKAP1,
SFTPA1, CSNK2A1, FMNL3, CLCN3, RPS9, KRT17, MS4A8, PPIE, ASCC3, PRDM5, IPO8, KLK3, GFAP, SARNP, PSMD1, FMNL2, MUTYH, HK1, RAP2B, SSBP2, SOCS6, PALD1, CLEC1B, FMNL1, CALD1,
SULF1, LGALS4, CDC20, SPDEF, YJU2B, RASGRP3, MADD, AMACR, DAAM2, FBXO11, SALL4, AASDHPPT, DIAPH2, CCT5, CALU, MYOG, FAU, CYP19A1, GAS7, CLDN4, SIAH2, CD109, TAGLN2, CDO1, IGF2BP3,
PIP4K2A, BIRC6, DAAM1, CYTL1, DIAPH1, RPLP0, LHX6, MS4A1, RAE1, SERPINB5, RAD18, SQLE, IQGAP1, RPS14, PCBP1, BEST3, RAN, TFDP3, CD1E, MIR217, SNTG1, ALYREF, MMRN2, PRKAR2A, LHX2,
C5AR1, PLAGL2, MYBPH, ADGRA2, GUCY2D, PMAIP1, PSMB5, SVIL, CITED4, ST6GALNAC1, YWHAZ, CDH10, PRAMEF6, U2AF1, MUC2, TLCD3A, BPGM, MYBBP1A, MIR197, ITPKA, ABCE1, CNTN1, DYRK3, RHOT2, SCGN,
ADGRL2, OSM, SMC4, CNRIP1, VIM, TOB1, OCIAD1, COX8A, PSMD2, GALNT16, HORMAD1, EIF5, CCNL2, TSPYL5, CPNE3, ATP6V1C1, SMARCB1, ACP1, NUP107, PDIA4, DDX19B, FOXO3, TMPRSS13, POLR2G, KLF17,
UBE2M, ALDH1A2, POLE2, TAF1B, FERMT1, FBXO42, LOXL2, VWA5A, ATAD2, GINS4, B4GALT6, ATP11C, PTK7, IRAG2, UGT2B17, LAX1, MIRLET7D, EVX1, MFGE8, EFHD1, RPRM, PPA1, SKI, EEF1A1P6, SDK1,
NHERF4, MYL12A, GSPT2, SAR1A, CUL3, ARAF, ATP11A, PSMB4, KNG1, PDCD5, KMO, VCX, BAD, FUS, PTGDR, CHRM5, ZNF143, PRPF6, SRPK2, SNRPE, KMT2B, PKNOX1, HTR1E, HHAT, MARCKS,
OLFM1, CLCN2, ATP5F1D, SNRPA, OPN3, PIGR, LEMD1, CKB, TMEM53, PAX2, ZNRF3, VCX2, FGF3, SOS1, MIR190A, SNTB1, LIPH, HOPX, FMN1, SV2B, CDK5RAP3, IFI6, CCNB3, CENPA, RAB1A,
MYO10, SNX10, HIC1, ADARB1, MBD4, CDCA8, MAP3K2, NCAN, FANCF, LMTK2, KHDRBS3, GRIK3, TSPYL4, PRDX6, NXF1, VCX3B, RPL19, ROR1, GREM1, TAL2, NOP2, LIMD1, WDR77, BAG5, EDN2,
HOXA6, SERPINB6, MIR137, ACIN1, LRP6, TENM2, VCX3A, MS4A3, SETD1A, NUSAP1, SF1, CYP3A43, DEPDC1, RUBCN, S100A7, GLI3, NEK9, SLC14A1, CLDN15, RBBP7, CALCR, MIA3, PRKAG3, SLC19A1, EXO1,
MIR187, CKM, SLC2A3, ASPM, SOAT2, CDR2L, AZGP1, CYP21A2, EEF1A1, NKX1-1, BAG2, RBBP6, KIR2DL2, MUC17, COPB2, ARHGAP26, NUTM1, TRIP13, SLC1A5, IBSP, USP25, CD2, CHRNA6, TUBA1C, GIMAP6,
HDAC3, TM4SF5, ACP4, LXN, LRG1, TUBG2, RRAD, ST18, E2F3, TCF20, SLC35D2, NT5C, SCRIB, PAX5, ING3, HIF1AN, ARF4, P2RY14, PDCD4, MTA2, PMEPA1, SIK2, NRG2, DGKA, ATG2B,
NDUFS7, TUG1, PHB1, CCDC88A, HMOX2, SSTR3, PYCR1, PAPPA2, CCN6, PHLPP2, NUDT1, CDR1, SPARCL1, ILKAP, PBK, PDCL2, CAPN2, ITGA9, CTSH, SHARPIN, GLO1, KRT4, PTGER2, NDUFA13, ALPK2,
TRPV4, DCAF1, CHST14, HLA-DMA, NANOS1, IGSF3, TNFRSF10D, NUAK1, CREM, RARRES1, NEUROD2, USP14, IGFBP7, ADAT2, STRAP, ABCG4, CTTN, MXRA5, DNAJC6, MBIP, NOTCH2, BAMBI, AGFG1, SERPINH1, NSD3,
AKR1C1, SGK3, BACH1, NOTCH2NLA, BTG1, TRIM31, GOLM1, FLOT1, TAF5L, SLC6A18, MIR22, GP6, HTR1A

Gene set: lung carcinoma
A lung cancer that has_material_basis_in abnormally proliferating cells derives_from epithelial cells and is located_in the lungs and has_symptom cough and has_symptom chest discomfort or pain and has_symptom weight loss and has_symptom hemoptysis. (Human Disease Ontology, DOID_3905)
